Organism: Mus musculus
Source: Alliance of Genome Resources disease annotations
Evidence codes: IEA electronic annotation; TAS traceable author statement

Associated genes (8):
- Aoc3 (amine oxidase, copper containing 3): marker via orthology, IEA based on AOC3 (Hsa)
- App (amyloid beta precursor protein): implicated via orthology, IEA based on APP (Hsa)
- Aqp4 (aquaporin 4): marker via orthology, IEA based on AQP4 (Hsa)
- Ccr1 (C-C motif chemokine receptor 1): marker via orthology, IEA based on CCR1 (Hsa)
- Ccr1l1 (C-C motif chemokine receptor 1 like 1): marker via orthology, IEA based on CCR1 (Hsa)
- Itm2b (integral membrane protein 2B): implicated, TAS (Itm2b<tm3.1Ldad>) PMID:21048150; TAS (Itm2b<tm1.1Ldad>) PMID:21048150; TAS (Itm2b<tm1.1Ldad>) PMID:21098268 | implicated via orthology, IEA based on ITM2B (Hsa)
- Mme (membrane metallo endopeptidase): marker via orthology, IEA based on MME (Hsa)
- Olr1 (oxidized low density lipoprotein (lectin-like) receptor 1): implicated via orthology, IEA based on OLR1 (Hsa)

Further genes annotated to more specific terms (1):
Cst3

Disease: cerebral amyloid angiopathy
An amyloidosis where amyloid protein progressively deposits in cerebral blood vessel walls with subsequent degenerative vascular changes that usually result in spontaneous cerebral hemorrhage, ischemic lesions and progressive dementia.
Identifier: DOID:9246
Synonyms: amyloid angiopathy; Amyloidosis - cerebral; cerebral amyloid angiopathies; congophilic angiopathies; Congophilic Angiopathy; Dutch hereditary cerebral amyloid angiopathy
Parent terms: is a cerebral arterial disease; is a inherited metabolic disorder; is a amyloidosis
Child terms with annotated genes: CST3-related cerebral amyloid angiopathy (2); APP-related cerebral amyloid angiopathy (1); ITM2B-related cerebral amyloid angiopathy 1 (1); ITM2B-related cerebral amyloid angiopathy 2 (1)
